microRNA set: TMEM217
Species: Homo sapiens
Database: miEAA, miRTarBase mature

microRNAs (1):
- hsa-miR-335-5p
